membrane protein proteolysis
Homo sapiens, miEAA, miRPathDB GO Biological process mature

microRNAs (7):
- hsa-miR-21-5p
- hsa-miR-146a-5p
- hsa-miR-125a-5p
- hsa-miR-29b-3p
- hsa-miR-29a-3p
- hsa-miR-24-3p
- hsa-miR-126-3p
